Compound: PD228195
Species: Homo sapiens
Database: Probes & Drugs

Targets (4):
- CASP3 (caspase 3): biochemical pActivity 4.61
- SENP6 (SUMO specific peptidase 6): biochemical pActivity 5.67
- SENP7 (SUMO specific peptidase 7): biochemical pActivity 5.62
- SENP8 (SUMO peptidase family member, NEDD8 specific): biochemical pActivity 5.4
